Organism: Homo sapiens
Source: Gene Ontology annotations
Aspect: biological process
Evidence codes: IEA electronic annotation; IMP mutant phenotype; NAS non-traceable author statement

Genes annotated directly (2):
- PRPS1 (phosphoribosyl pyrophosphate synthetase 1): involved in, NAS PMID:17701896
- SLC4A7 (solute carrier family 4 member 7): involved in, IMP PMID:35772404

Genes annotated directly: involved in, IEA (4):
- CMPK1 (cytidine/uridine monophosphate kinase 1)
- CTPS1 (CTP synthase 1)
- CTPS2 (CTP synthase 2)
- UMPS (uridine monophosphate synthetase)

Further genes annotated to more specific terms (31):
CMPK2, NME3, NME7, UPP2, CAD, CDADC1, Q6ZN92, DCTD, UCK1, DCK, DHODH, NME5, SHMT1, DTYMK, NME1, RRM1, AK5, NME9, NME4, UPP1, UCK2, DUT, NME2, AK9, UCKL1,
TK1, RRM2, NME6, UPRT, CDA, TYMS

GO term: pyrimidine nucleotide biosynthetic process
The chemical reactions and pathways resulting in the formation of a pyrimidine nucleotide, a compound consisting of nucleoside (a pyrimidine base linked to a deoxyribose or ribose sugar) esterified with a phosphate group at either the 3' or 5'-hydroxyl group of the sugar.
Identifier: GO:0006221
Synonyms: pyrimidine nucleotide anabolism; pyrimidine nucleotide biosynthesis; pyrimidine nucleotide formation; pyrimidine nucleotide synthesis
Parent terms: is a pyrimidine nucleotide metabolic process; is a nucleotide biosynthetic process; is a pyrimidine-containing compound biosynthetic process
Child terms with annotated genes: pyrimidine ribonucleotide biosynthetic process (24); pyrimidine deoxyribonucleotide biosynthetic process (12); pyrimidine nucleotide salvage (8)
